Organism: Bos taurus
Source: Gene Ontology annotations
Aspect: biological process
Evidence codes: IBA biological aspect of ancestor; IEA electronic annotation

Genes annotated directly (2):
- METTL14 (methyltransferase 14, N6-adenosine-methyltransferase non-catalytic subunit): involved in, IBA; IEA
- METTL3 (methyltransferase 3, N6-adenosine-methyltransferase complex catalytic subunit): involved in, IBA; IEA

Genes annotated directly: involved in, IEA (4):
ADARB1 HNRNPAB APOBEC1 WTAP

Further genes annotated to more specific terms (9):
TRUB2, PUS7, RPUSD4, PUS3, RPUSD2, RPUSD3, PUS7L, PUS1, TRUB1

GO term: mRNA modification
The covalent alteration of one or more nucleotides within an mRNA molecule to produce an mRNA molecule with a sequence that differs from that coded genetically.
Identifier: GO:0016556
Parent terms: is a RNA modification; is a mRNA metabolic process
Child terms with annotated genes: mRNA pseudouridine synthesis (9)
